# biliverdin reductase [NAD(P)H] activity

Organism: Canis lupus familiaris
Source: Gene Ontology annotations
Aspect: molecular function
Evidence codes: IBA biological aspect of ancestor; IEA electronic annotation

Catalysis of the reaction: bilirubin IXalpha + NAD(P)+ = biliverdin IXalpha + NAD(P)H + H+.

Genes annotated directly (2):
- BLVRB (biliverdin reductase B): enables, IBA; IEA
- BLVRA (biliverdin reductase A): enables, IEA; IBA

Identifier: GO:0004074
Synonyms: biliverdin reductase [NAD(P)+] activity
Parent terms: is a oxidoreductase activity, acting on the CH-CH group of donors, NAD or NADP as acceptor
Child terms with annotated genes: biliberdin reductase (NADH) activity (1)
